Organism: Mus musculus
Source: MSigDB 2026.2.Mm, Mammalian Phenotype Ontology

Members (93):
- Bbs4 (Bardet-Biedl syndrome 4)
- Aire (autoimmune regulator)
- Mfrp (membrane frizzled-related protein)
- Ercc6 (excision repair cross-complementing rodent repair deficiency, complementation group 6)
- Cx3cr1 (C-X3-C motif chemokine receptor 1)
- Apoe (apolipoprotein E)
- Impg2 (interphotoreceptor matrix proteoglycan 2)
- Prkcq (protein kinase C, theta)
- Ush1c (USH1 protein network component harmonin)
- Prpf31 (pre-mRNA processing factor 31)
- Gucy2e (guanylate cyclase 2e)
- Bbs12 (Bardet-Biedl syndrome 12)
- Bbs1 (Bardet-Biedl syndrome 1)
- Aipl1 (aryl hydrocarbon receptor-interacting protein-like 1)
- Pde6b (phosphodiesterase 6B, cGMP, rod receptor, beta polypeptide)
- Tulp1 (TUB like protein 1)
- Pdgfb (platelet derived growth factor subunit B)
- Acbd5 (acyl-Coenzyme A binding domain containing 5)
- Gnptab (N-acetylglucosamine-1-phosphate transferase, alpha and beta subunits)
- Nsdhl (NAD(P) dependent steroid dehydrogenase-like)
- Ttc8 (tetratricopeptide repeat domain 8)
- Pnpla2 (patatin-like phospholipase domain containing 2)
- Fscn2 (fascin actin-bundling protein 2)
- Cln3 (CLN3 lysosomal/endosomal transmembrane protein, battenin)
- Chsy1 (chondroitin sulfate synthase 1)
- Nphp1 (nephronophthisis 1 (juvenile) homolog (human))
- Mfsd2a (MFSD2 lysolipid transporter A, lysophospholipid)
- Ubb (ubiquitin B)
- Alkbh1 (alkB homolog 1, histone H2A dioxygenase)
- Mirc35hg (microRNA cluster 35, host gene)
- Prph2 (peripherin 2)
- Iqcb1 (IQ calmodulin-binding motif containing 1)
- Cox14 (cytochrome c oxidase assembly protein 14)
- Agtpbp1 (ATP/GTP binding protein 1)
- Ttll5 (tubulin tyrosine ligase-like family, member 5)
- Clcn7 (chloride channel, voltage-sensitive 7)
- Cep250 (centrosomal protein 250)
- Prpf3 (pre-mRNA processing factor 3)
- Rpgr (retinitis pigmentosa GTPase regulator)
- Cnga1 (cyclic nucleotide gated channel alpha 1)
- Rpgrip1 (retinitis pigmentosa GTPase regulator interacting protein 1)
- Rom1 (rod outer segment membrane protein 1)
- Whrn (whirlin)
- Tmem138 (transmembrane protein 138)
- Tub (TUB bipartite transcription factor)
- Ppargc1a (peroxisome proliferative activated receptor, gamma, coactivator 1 alpha)
- Rho (rhodopsin)
- Bbs7 (Bardet-Biedl syndrome 7)
- Wdr45 (WD repeat domain 45)
- Bbip1 (BBSome interacting protein 1)
- Nr2e3 (nuclear receptor subfamily 2, group E, member 3)
- Gngt1 (guanine nucleotide binding protein (G protein), gamma transducing activity polypeptide 1)
- Trpm1 (transient receptor potential cation channel, subfamily M, member 1)
- Rorb (RAR-related orphan receptor beta)
- Prom1 (prominin 1)
- Slc4a5 (solute carrier family 4, sodium bicarbonate cotransporter, member 5)
- Rlbp1 (retinaldehyde binding protein 1)
- Rpe65 (retinal pigment epithelium 65)
- Sparc (secreted acidic cysteine rich glycoprotein)
- Cep78 (centrosomal protein 78)
- Prpf8 (pre-mRNA processing factor 8)
- Lpcat1 (lysophosphatidylcholine acyltransferase 1)
- Rock2 (Rho-associated coiled-coil containing protein kinase 2)
- Tyr (tyrosinase)
- Sdccag8 (serologically defined colon cancer antigen 8)
- Bbs10 (Bardet-Biedl syndrome 10)
- Pomgnt1 (protein O-linked mannose beta 1,2-N-acetylglucosaminyltransferase)
- Nmnat1 (nicotinamide nucleotide adenylyltransferase 1)
- Atp1b2 (ATPase, Na+/K+ transporting, beta 2 polypeptide)
- Crb1 (crumbs family member 1, photoreceptor morphogenesis associated)
- Asic2 (acid-sensing ion channel 2)
- Rras2 (RAS oncogene related 2)
- Mertk (MER proto-oncogene tyrosine kinase)
- Smoc1 (SPARC related modular calcium binding 1)
- Pcare (photoreceptor cilium actin regulator)
- Oat (ornithine aminotransferase)
- Ten1 (TEN1 telomerase capping complex subunit)
- Mcoln1 (mucolipin 1)
- Irf3 (interferon regulatory factor 3)
- Crx (cone-rod homeobox)
- Cep290 (centrosomal protein 290)
- Gt(ROSA)26Sor (gene trap ROSA 26, Philippe Soriano)
- Pde6d (phosphodiesterase 6D, cGMP-specific, rod, delta)
- Clcn2 (chloride channel, voltage-sensitive 2)
- Mdm1
- Lztfl1 (leucine zipper transcription factor-like 1)
- Slc1a3 (solute carrier family 1 (glial high affinity glutamate transporter), member 3)
- Agpat3 (1-acylglycerol-3-phosphate O-acyltransferase 3)
- Map3k1 (mitogen-activated protein kinase kinase kinase 1)
- Pde6a (phosphodiesterase 6A, cGMP-specific, rod, alpha)
- Sema4a (sema domain, immunoglobulin domain (Ig), transmembrane domain (TM) and short cytoplasmic domain, (semaphorin) 4A)
- Hsp90aa1 (heat shock protein 90, alpha (cytosolic), class A member 1)
- Cfap418 (cilia and flagella associated protein 418)

Gene list: MP_RETINA_DEGENERATION
retrogressive pathological change in the thin layer of neural tissue lining the back of the eyeball, which contains visual receptors and can result in the impairment or cessation of retinal neural function
Exact source: MP:0001326
